Testicular regression syndrome
Homo sapiens, Orphanet rare diseases and associated genes

Testicular regression syndrome (TRS) is a developmental anomaly characterized by the absence of one or both testicles with partial or complete absence of testicular tissue. TRS may vary from normal male with unilateral no-palpable testis through phenotypic male with micropenis, to phenotypic female. The phenotype depends on the extent and timing of the intrauterine accident in relation to sexual development.

Identifier: ORPHA:983
Parent terms: is a 46,XY disorder of gonadal development; is a Male infertility due to gonadal dysgenesis

Associated genes (1):
- DHX37 (DEAH-box helicase 37): disease-causing germline mutation(s), PMID:31287541
